# high-density lipoprotein particle

Organism: Mus musculus
Source: Gene Ontology annotations
Aspect: cellular component
Evidence codes: IBA biological aspect of ancestor; IDA direct assay; IEA electronic annotation; ISO sequence orthology; ISS sequence or structural similarity

A lipoprotein particle with a high density (typically 1.063-1.21 g/ml) and a diameter of 5-10 nm that contains APOAs and may contain APOCs and APOE; found in blood and carries lipids from body tissues to the liver as part of the reverse cholesterol transport process.

Genes annotated directly (8):
- Apoe (apolipoprotein E): part of, ISS; IBA; ISO; IEA
- Apom (apolipoprotein M): part of, IDA PMID:22204862; IBA; IEA; ISO
- Pla2g7 (phospholipase A2, group VII (platelet-activating factor acetylhydrolase, plasma)): part of, ISS; IEA; ISO
- Apoc1 (apolipoprotein C-I): part of, IBA; ISO; IEA
- Apoa1 (apolipoprotein A-I): part of, IBA; ISO; IEA
- Apoa5 (apolipoprotein A-V): part of, IBA; IEA; ISO
- Apoa4 (apolipoprotein A-IV): part of, IBA; IEA; ISO
- Apoc4 (apolipoprotein C-IV): part of, IBA; IEA; ISO

Genes annotated directly: part of, IEA; ISO (5):
Apoa2, Apoh, Lcat, Pltp, Pon1

Genes annotated directly: part of, ISO (13):
- Apol10a (apolipoprotein L 10A)
- Apol9a (apolipoprotein L 9a)
- Apob (apolipoprotein B)
- Apol7e (apolipoprotein L 7e)
- Apol7b (apolipoprotein L 7b)
- Apol8 (apolipoprotein L 8)
- Apol11a (apolipoprotein L 11a)
- Apol7a (apolipoprotein L 7a)
- Apol11b (apolipoprotein L 11b)
- App (amyloid beta precursor protein)
- Apol9b (apolipoprotein L 9b)
- Apol7c (apolipoprotein L 7c)
- Apol10b (apolipoprotein L 10B)

Further genes annotated to more specific terms (4):
- Apoc3 (apolipoprotein C-III)
- Apoc2 (apolipoprotein C2)
- Hp (haptoglobin)
- Clu (clusterin)

Identifier: GO:0034364
Synonyms: HDL complex; HDL particle; high-density lipoprotein class complex
Parent terms: is a plasma lipoprotein particle
Child terms with annotated genes: discoidal high-density lipoprotein particle (3); spherical high-density lipoprotein particle (8)
